# unconventional myosin complex

Organism: Drosophila melanogaster
Source: Gene Ontology annotations
Aspect: cellular component
Evidence codes: IDA direct assay; IEA electronic annotation; NAS non-traceable author statement

A portmanteau term for myosins other than myosin II.

Genes annotated directly (2):
- ck (crinkled): part of, IEA
- jar (jaguar): part of, NAS PMID:1429838; IDA PMID:9472041

Further genes annotated to more specific terms (5):
- Cam (Calmodulin)
- ninaC (neither inactivation nor afterpotential C)
- didum (dilute class unconventional myosin)
- Mlc-c (Myosin light chain cytoplasmic)
- Acam (Androcam)

Identifier: GO:0016461
Parent terms: is a myosin complex
Child terms with annotated genes: myosin V complex (3); myosin VI complex (4); myosin VII complex (3); myosin III complex (1)
